Organism: Caenorhabditis elegans
Source: WormEnrichr library GO Biological Process AutoRIF Predicted zscore
Set type: genes predicted for the term from their co-expression with genes already linked to it

Genes (200):
hda-4 spv-1 camt-1 W06H8.6 rgs-6 ccb-1 sipa-1 ubc-17 ckk-1 hif-1 tyra-3 nlp-14 trp-2 glr-5 acy-1 aex-3 glc-3 unc-36 T12A7.2 tbc-8 unc-64 gar-3 F32B5.7 F33G12.6 C29H12.6
unc-73 sul-2 kin-1 ckr-2 eat-4 gpb-1 unc-80 clip-1 unc-14 unc-9 mgl-2 unc-70 kcnl-1 cla-1 pdfr-1 syd-1 acy-2 rbf-1 unc-53 hlh-30 nhr-88 zfp-1 unc-104 frm-3 clh-2
grk-1 ZC581.9 unc-41 F26F12.3 kin-2 nhr-40 T28D6.5 egl-21 gpcp-1 F28E10.1 unc-1 pkc-1 zag-1 tbc-16 gpa-7 zfh-2 kvs-3 mig-39 nfki-1 egl-8 mapk-15 rig-3 pde-4 ZK287.1 slo-1
Y47A7.2 vhp-1 lin-14 mpz-1 amt-3 aat-5 nlg-1 mfsd-6 Y43F8C.3 jph-1 dmsr-8 rimb-1 inx-1 unc-10 unc-2 cdka-1 sad-1 dgk-1 T28D6.4 pitp-1 lgc-39 unc-18 cest-19 pghm-1 cha-1
nrsn-1 dgk-5 jip-1 klc-2 H10E21.5 bam-2 T13H5.1 tax-6 rhgf-1 dop-5 rpy-1 unc-16 nrx-1 C26D10.6 olrn-1 ida-1 F28C1.3 unc-13 miz-1 max-1 arcp-1 nlr-1 cfi-1 bug-1 madd-4
lim-9 sma-9 ilcr-1 C03H5.6 unc-103 cab-1 mgl-3 tpa-1 dgk-3 dop-2 fmil-1 W05H12.1 che-3 gar-2 ncx-4 gid-2 nep-21 pll-1 klp-4 prhg-1 pde-3 F10E7.9 Y64G10A.7 daf-5 lgc-56
trk-1 lev-10 tom-1 Y73F8A.5 M02E1.1 lin-59 F54G2.1 tag-180 unc-77 F20D6.8 K09F5.6 ptp-3 nca-2 DH11.5 gar-1 ptp-1 jnk-1 cah-6 ptl-1 plx-2 egl-19 mef-2 qui-1 unc-44 nep-11
nhr-1 egl-2 unc-7 plc-1 cpna-5 dmsr-1 F54E4.3 unc-79 seb-3 gbb-1 abts-3 marc-5 unc-43 F21D12.3 ndrr-2 nep-26 Y54G2A.26 twk-2 kcc-2 egl-10 K05F1.6 snt-4 rab-3 M03C11.1 frm-8

Gene list: positive regulation of endocytosis (GO:0045807)
